# Cholera Infantum

Organism: Homo sapiens
Source: DisGeNET, curated associations
Class: Disease or Syndrome

Associated genes (12):
- CCK (cholecystokinin): score 0.30; CTD; 1 papers
- ABCC2 (ATP binding cassette subfamily C member 2): score 0.30; CTD; 1 papers
- CSF3 (colony stimulating factor 3): score 0.30; CTD; 1 papers
- EDN1 (endothelin 1): score 0.30; CTD; 1 papers
- GAST (gastrin): score 0.30; CTD; 1 papers
- MTHFR (methylenetetrahydrofolate reductase): score 0.30; CTD; 1 papers
- MTR (5-methyltetrahydrofolate-homocysteine methyltransferase): score 0.30; CTD; 1 papers
- MYLK (myosin light chain kinase): score 0.30; CTD; 1 papers
- NFE2L2 (NFE2 like bZIP transcription factor 2): score 0.30; CTD; 1 papers
- POMC (proopiomelanocortin): score 0.30; CTD; 1 papers
- KEAP1 (kelch like ECH associated protein 1): score 0.30; CTD; 1 papers
- CHD8 (chromodomain helicase DNA binding protein 8): score 0.30; CTD; 1 papers

UMLS: C1565321
